# GO0043537 negative regulation of blood vessel endothelial cell migration

Organism: Homo sapiens
Source: miEAA, miRWalk GO mature

microRNAs (31):
- hsa-miR-140-5p
- hsa-miR-192-5p
- hsa-miR-19a-3p
- hsa-miR-20a-5p
- hsa-miR-18a-5p
- hsa-miR-32-5p
- hsa-miR-98-5p
- hsa-miR-17-5p
- hsa-miR-92a-3p
- hsa-miR-744-5p
- hsa-miR-124-3p
- hsa-miR-16-5p
- hsa-let-7a-5p
- hsa-miR-148b-3p
- hsa-miR-24-3p
- hsa-miR-103a-3p
- hsa-miR-1-3p
- hsa-miR-142-3p
- hsa-miR-26b-5p
- hsa-miR-633
- hsa-miR-186-5p
- hsa-let-7b-5p
- hsa-miR-155-5p
- hsa-miR-503-5p
- hsa-let-7d-5p
- hsa-miR-132-3p
- hsa-miR-335-5p
- hsa-miR-21-5p
- hsa-miR-215-5p
- hsa-miR-30a-3p
- hsa-miR-30a-5p
